# Noise-6 iModulon

Organism: Pseudomonas putida KT2440
Source: iModulonDB, dataset precise321
Method: independent component analysis of an RNA expression compendium
Expression variance explained: 0.32%

Member genes:
- PP_0943: conserved protein of unknown function [Function unknown]

Function: Noise, PP_0943, hypothetical protein, 393 bp
Category: Uncharacterized
